microRNA set: NONHSAG016687
Species: Homo sapiens
Database: miEAA, NPInter mature

microRNAs (10):
hsa-miR-374a-3p, hsa-miR-4676-3p, hsa-miR-874-3p, hsa-miR-6893-3p, hsa-miR-19b-1-5p, hsa-miR-154-3p, hsa-miR-543, hsa-miR-224-5p, hsa-miR-374b-3p, hsa-miR-181b-3p
